# biotin-carboxyl carrier protein assembly

Organism: Mus musculus
Source: MouseCyc, ConsensusPathDB

Genes (3):
Acaca, Acacb, Hlcs
